congenital disorder of glycosylation type IIp
Danio rerio, Alliance of Genome Resources disease annotations

A congenital disorder of glycosylation type II that has material basis in an autosomal recessive mutation of the TMEM199 gene on chromosome 17q11.2.

Identifier: DOID:0070268
Synonyms: carbohydrate deficient glycoprotein syndrome type IIp; CDG2P; CDG IIp; CDGIIp; CDG syndrome type IIp; congenital disorder of glycosylation type 2P
Parent terms: is a congenital disorder of glycosylation type II; is a autosomal recessive disease
Evidence codes: IEA electronic annotation

Associated genes (1):
- vma12 (vacuolar ATPase assembly factor VMA12): implicated via orthology, IEA based on VMA12 (Hsa)
